PD179954
Homo sapiens, Probes & Drugs

Targets (4):
- CYP1A2 (cytochrome P450 family 1 subfamily A member 2): biochemical pActivity 6.92
- CYP2C9 (cytochrome P450 family 2 subfamily C member 9): biochemical pActivity 6.89
- CYP2D6 (cytochrome P450 family 2 subfamily D member 6 (gene/pseudogene)): biochemical pActivity 5.98
- CYP3A4 (cytochrome P450 family 3 subfamily A member 4): biochemical pActivity 6.2
